NCOA1
Homo sapiens, Harmonizome dataset Pathway Commons Protein-Protein Interactions

nuclear receptor coactivator 1. The protein encoded by this gene acts as a transcriptional coactivator for steroid and nuclear hormone receptors. It is a member of the p160/steroid receptor coactivator (SRC) family and like other family members has histone acetyltransferase activity and contains a nuclear localization signal, as well as bHLH and PAS domains. The product of this gene binds nuclear receptors directly and stimulates the transcriptional activities in a hormone-dependent fashion. Alternatively spliced transcript variants encoding different isoforms have been identified. [provided by RefSeq, Jul 2008] (NCBI Entrez Gene Database, 8648)

Link: http://www.ncbi.nlm.nih.gov/gene/8648
Set type: interacting protein
Association: protein-protein associations from low-throughput or high-throughput protein-protein interaction data
Measurement: association by data aggregation

Genes (110):
- ABCC9 (ATP binding cassette subfamily C member 9)
- ACTN1 (actinin alpha 1)
- ACTN2 (actinin alpha 2)
- AHR (aryl hydrocarbon receptor)
- AKAP9 (A-kinase anchoring protein 9)
- ANKRD11 (ankyrin repeat domain 11)
- AR (androgen receptor)
- ARNT (aryl hydrocarbon receptor nuclear translocator)
- BCL3 (BCL3 transcription coactivator)
- CAMK2A (calcium/calmodulin dependent protein kinase II alpha)
- CAMK2B (calcium/calmodulin dependent protein kinase II beta)
- CAMK2D (calcium/calmodulin dependent protein kinase II delta)
- CAMK2G (calcium/calmodulin dependent protein kinase II gamma)
- CARM1 (coactivator associated arginine methyltransferase 1)
- CCND1 (cyclin D1)
- CIITA (class II major histocompatibility complex transactivator)
- COPS5 (COP9 signalosome subunit 5)
- CREBBP (CREB binding lysine acetyltransferase)
- CXADR (CXADR cell adhesion molecule)
- DDX17 (DEAD-box helicase 17)
- DDX5 (DEAD-box helicase 5)
- DLG4 (discs large MAGUK scaffold protein 4)
- EP300 (EP300 lysine acetyltransferase)
- ESR1 (estrogen receptor 1)
- ESR2 (estrogen receptor 2)
- ESRRA (estrogen related receptor alpha)
- ESRRG (estrogen related receptor gamma)
- FABP6 (fatty acid binding protein 6)
- FOS (Fos proto-oncogene, AP-1 transcription factor subunit)
- FOXA2 (forkhead box A2)
- GET1 (guided entry of tail-anchored proteins factor 1)
- GRIN1 (glutamate ionotropic receptor NMDA type subunit 1)
- GRIN2A (glutamate ionotropic receptor NMDA type subunit 2A)
- GRIN2B (glutamate ionotropic receptor NMDA type subunit 2B)
- GRIN2C (glutamate ionotropic receptor NMDA type subunit 2C)
- GRIN2D (glutamate ionotropic receptor NMDA type subunit 2D)
- GRIP1 (glutamate receptor interacting protein 1)
- GTF2B (general transcription factor IIB)
- HIF1A (hypoxia inducible factor 1 subunit alpha)
- HNF4A (hepatocyte nuclear factor 4 alpha)
- HNF4G (hepatocyte nuclear factor 4 gamma)
- JUN (Jun proto-oncogene, AP-1 transcription factor subunit)
- KANK2 (KN motif and ankyrin repeat domains 2)
- KAT2B (lysine acetyltransferase 2B)
- MAPK1 (mitogen-activated protein kinase 1)
- MAPK3 (mitogen-activated protein kinase 3)
- MED1 (mediator complex subunit 1)
- MED24 (mediator complex subunit 24)
- NCOA2 (nuclear receptor coactivator 2)
- NCOA3 (nuclear receptor coactivator 3)
- NCOA6 (nuclear receptor coactivator 6)
- NCOR1 (nuclear receptor corepressor 1)
- NEFL (neurofilament light chain)
- NFKB1 (nuclear factor kappa B subunit 1)
- NKX2-1 (NK2 homeobox 1)
- NR1H2 (nuclear receptor subfamily 1 group H member 2)
- NR1H3 (nuclear receptor subfamily 1 group H member 3)
- NR1H4 (nuclear receptor subfamily 1 group H member 4)
- NR1I2 (nuclear receptor subfamily 1 group I member 2)
- NR1I3 (nuclear receptor subfamily 1 group I member 3)
- NR2F1 (nuclear receptor subfamily 2 group F member 1)
- NR2F6 (nuclear receptor subfamily 2 group F member 6)
- NR3C1 (nuclear receptor subfamily 3 group C member 1)
- NR3C2 (nuclear receptor subfamily 3 group C member 2)
- NR4A1 (nuclear receptor subfamily 4 group A member 1)
- NR5A1 (nuclear receptor subfamily 5 group A member 1)
- NR5A2 (nuclear receptor subfamily 5 group A member 2)
- NR6A1 (nuclear receptor subfamily 6 group A member 1)
- PAGR1 (PAXIP1 associated glutamate rich protein 1)
- PGR (progesterone receptor)
- PPARA (peroxisome proliferator activated receptor alpha)
- PPARD (peroxisome proliferator activated receptor delta)
- PPARG (peroxisome proliferator activated receptor gamma)
- PPARGC1A (PPARG coactivator 1 alpha)
- PRMT1 (protein arginine methyltransferase 1)
- PRMT2 (protein arginine methyltransferase 2)
- PSMB9 (proteasome 20S subunit beta 9)
- RARA (retinoic acid receptor alpha)
- RARB (retinoic acid receptor beta)
- RARG (retinoic acid receptor gamma)
- RBBP6 (RB binding protein 6, ubiquitin ligase)
- RORA (RAR related orphan receptor A)
- RORB (RAR related orphan receptor B)
- RORC (RAR related orphan receptor C)
- RXRA (retinoid X receptor alpha)
- RXRB (retinoid X receptor beta)
- SMAD3 (SMAD family member 3)
- SMAD4 (SMAD family member 4)
- SMARCE1 (SWI/SNF related BAF chromatin remodeling complex subunit E1)
- SNW1 (SNW domain containing 1)
- SRF (serum response factor)
- STAT3 (signal transducer and activator of transcription 3)
- STAT5A (signal transducer and activator of transcription 5A)
- STAT6 (signal transducer and activator of transcription 6)
- SUMO1 (small ubiquitin like modifier 1)
- TBP (TATA-box binding protein)
- TEAD1 (TEA domain transcription factor 1)
- TEAD2 (TEA domain transcription factor 2)
- TGS1 (trimethylguanosine synthase 1)
- THRA (thyroid hormone receptor alpha)
- THRB (thyroid hormone receptor beta)
- TP53 (tumor protein p53)
- TRIM21 (tripartite motif containing 21)
- TRIM24 (tripartite motif containing 24)
- TRIP4 (thyroid hormone receptor interactor 4)
- UBC (ubiquitin C)
- UBE2L3 (ubiquitin conjugating enzyme E2 L3)
- VDR (vitamin D receptor)
- YWHAH (tyrosine 3-monooxygenase/tryptophan 5-monooxygenase activation protein eta)
- YWHAQ (tyrosine 3-monooxygenase/tryptophan 5-monooxygenase activation protein theta)
